DYNC1I2 (Homo sapiens): relations recorded in MSigDB transcription factor motif sets

DYNC1I2 has its expression controlled by CUX1; HSF1; HSF2; LEF1; MEIS1.